proteasomal ubiquitin-independent protein catabolic process
Candida albicans SC5314, Gene Ontology annotations

The chemical reactions and pathways resulting in the breakdown of a protein or peptide by hydrolysis of its peptide bonds that is mediated by the proteasome but do not involve ubiquitin.

Identifier: GO:0010499
Parent terms: is a proteasomal protein catabolic process
Aspect: biological process
Evidence codes: IBA biological aspect of ancestor

Genes annotated directly (1):
- BLM3 (Blm3p): involved in, IBA
